Organism: Danio rerio
Source: FishEnrichr library Phenotype GeneRIF Predicted zscore
Set type: genes predicted for the term from their co-expression with genes already linked to it

Genes (88):
- ajuba (ajuba LIM protein)
- akt2 (AKT serine/threonine kinase 2)
- alcamb (activated leukocyte cell adhesion molecule b)
- arf1 (ARF GTPase 1)
- bms1 (BMS1 ribosome biogenesis factor)
- boc (BOC cell adhesion associated, oncogene regulated)
- cdh2 (cadherin 2, type 1, N-cadherin (neuronal))
- cdkn1ca (cyclin dependent kinase inhibitor 1Ca)
- cemip2 (cell migration inducing hyaluronidase 2)
- cers2b (ceramide synthase 2b)
- cldnk (claudin k)
- ctcf (CCCTC-binding factor (zinc finger protein))
- cyp26a1 (cytochrome P450 family 26 subfamily A member 1)
- cyp2aa9 (cytochrome P450, family 2, subfamily AA, polypeptide 9)
- dag1 (dystroglycan 1)
- dld (deltaD)
- e2f7 (E2F transcription factor 7)
- efnb2b (ephrin B2b)
- elavl1a (ELAV like RNA binding protein 1a)
- epha4a (eph receptor A4a)
- ephb4a (eph receptor B4a)
- esco2 (establishment of sister chromatid cohesion N-acetyltransferase 2)
- ewsr1a (EWS RNA binding protein 1a)
- fbl (fibrillarin rRNA 2'-O-methyltransferase)
- fbn3 (fibrillin 3)
- fgf3 (fibroblast growth factor 3)
- fgfr1a (fibroblast growth factor receptor 1a)
- foxi1 (forkhead box i1)
- frem1b (Fras1 related extracellular matrix 1b)
- fzd7a (frizzled class receptor 7a)
- gli1 (GLI family zinc finger 1)
- gli2b (GLI family zinc finger 2b)
- gpc4 (glypican 4)
- greb1 (growth regulating estrogen receptor binding 1)
- gspt1l (G1 to S phase transition 1, like)
- hcfc1a (host cell factor C1a)
- heatr1 (HEAT repeat containing 1)
- her8a (hairy-related 8a)
- hoxd4a (homeobox D4a)
- igf2bp1 (insulin like growth factor 2 mRNA binding protein 1)
- jam2a (junctional adhesion molecule 2a)
- lama1 (laminin subunit alpha 1)
- lamb1a (laminin subunit beta 1a)
- lfng (LFNG O-fucosylpeptide 3-beta-N-acetylglucosaminyltransferase)
- lig3 (DNA ligase 3)
- meis3 (myeloid ecotropic viral integration site 3)
- meox1 (mesenchyme homeobox 1)
- metap2b (methionyl aminopeptidase 2b)
- myf5 (myogenic factor 5)
- ncaph (non-SMC condensin I complex, subunit H)
- neurog1 (neurogenin 1)
- nkx6-2 (NK6 homeobox 2)
- nog1 (noggin 1)
- notch3 (notch receptor 3)
- nucleolin (nucleolin multifunctional protein)
- olig2 (oligodendrocyte lineage transcription factor 2)
- paics (phosphoribosylaminoimidazole carboxylase, phosphoribosylaminoimidazole succinocarboxamide synthetase)
- panx1a (pannexin 1a)
- pard6gb (par-6 family cell polarity regulator gamma b)
- pes1 (pescadillo ribosomal biogenesis factor 1)
- plod1a (procollagen-lysine, 2-oxoglutarate 5-dioxygenase 1a)
- prps1a (phosphoribosyl pyrophosphate synthetase 1A)
- ptch2 (patched 2)
- rad21a (RAD21 cohesin complex component a)
- rarab (retinoic acid receptor, alpha b)
- rax (retina and anterior neural fold homeobox)
- rbmx (RNA binding motif protein X-linked)
- ror2 (receptor tyrosine kinase-like orphan receptor 2)
- ruvbl2 (RuvB-like AAA ATPase 2)
- sae1 (SUMO1 activating enzyme subunit 1)
- scrib (scribble planar cell polarity protein)
- sec31a (SEC31 homolog A, COPII coat complex component)
- selenoh (selenoprotein H)
- smarca4a (SWI/SNF related BAF chromatin remodeling complex subunit ATPase 4a)
- smarcc1a (SWI/SNF related BAF chromatin remodeling complex subunit C1a)
- smo (smoothened, frizzled class receptor)
- sox2 (SRY-box transcription factor 2)
- sox9a (SRY-box transcription factor 9a)
- ssrp1a (structure specific recognition protein 1a)
- sulf1 (sulfatase 1)
- ube2ib (ubiquitin-conjugating enzyme E2Ib)
- unc45b (unc-45 myosin chaperone B)
- vim (vimentin)
- wls (Wnt ligand secretion mediator)
- wnt5b (wingless-type MMTV integration site family, member 5b)
- yap1 (Yes1 associated transcriptional regulator)
- ybx1 (Y box binding protein 1)
- znf503 (zinc finger protein 503)

Gene list: rhombomere 4
